Gene list: 19235837-Table3
Species: Homo sapiens
Database: Harmonizome dataset GeneSigDB Published Gene Signatures
Study: PMID:19235837
Link: http://genesigdb.org/genesigdb/signaturedetail.jsp?signatureId=19235837-Table3
Set type: PubMedID
Association: gene-PubMedID associations by PubMedID of publication reporting gene signature
Measurement: association by data aggregation

Genes (21):
- KLK2 (kallikrein related peptidase 2)
- SERPINA3 (serpin family A member 3)
- SYT3 (synaptotagmin 3)
- IAPP (islet amyloid polypeptide)
- CEL (carboxyl ester lipase)
- SERPINB1 (serpin family B member 1)
- SLC6A2 (solute carrier family 6 member 2)
- PNLIPRP1 (pancreatic lipase related protein 1)
- SERPINF1 (serpin family F member 1)
- CTRL (chymotrypsin like)
- SERPINA5 (serpin family A member 5)
- GCG (glucagon)
- CHGA (chromogranin A)
- HNF4G (hepatocyte nuclear factor 4 gamma)
- PGA5 (pepsinogen A5)
- PTF1A (pancreas associated transcription factor 1a)
- FOXA2 (forkhead box A2)
- SERPING1 (serpin family G member 1)
- SERPINA1 (serpin family A member 1)
- TPSAB1 (tryptase alpha/beta 1)
- KLK8 (kallikrein related peptidase 8)
